Compound: 6-Thioguanine
Species: Homo sapiens
Database: DSigDB
Evidence: ChEMBL activity

Targets (4):
- HBB (hemoglobin subunit beta): Potency 1122.02 nM; Potency 31622.8 nM; Potency 5011.9 nM
- HPGD (15-hydroxyprostaglandin dehydrogenase): Potency 35481.3 nM
- KDM4A (lysine demethylase 4A): Potency 5623.4 nM
- EHMT2 (euchromatic histone lysine methyltransferase 2): Potency 2238.7 nM
